Transcription factor: ZSCAN32 (zinc finger and SCAN domain containing 32)
Species: Homo sapiens
Database: ChEA3 tissue library, hematopoietic
Content: genes co-expressed with the factor in samples of this tissue

Co-expressed genes (300):
CYB5D1, GPR32P1, TXNP2, RP11-175E9.2, TCHH, LA16C-306E5.2, RP11-10L12.2, RP1-302G2.5, LRRC8C, MRPS18CP6, CYCSP52, RP11-797J4.1, TCTA, RP11-1396O13.2, RP11-443B9.1, CFAP45, HMGB3P14, HFM1, RP11-747H7.1, RP1-206D15.5, BNIP3P26, BEND4, CHMP6, ZNF239, RPS3AP53,
MKRN5P, RP11-61N20.3, RP5-1056L3.3, ZNF616, HVCN1, COP1P1, CDK3, STK36, CTB-55P19.1, CAPSL, RFX5, PPIEL, RHEBL1, ZNF177, RSPH6A, MPL, ZNF675, SMYD4, TBL1X, C5orf67, SALL4P5, RPL21P121, RP11-109N23.5, LARS2, RP5-1173I20.1,
CTB-52I2.4, RP11-468H14.1, RP11-603K19.1, IGHV3-41, ADAT2, RP11-182I10.2, AC004381.6, VTI1BP4, CFAP58, HDGFP1, CTC-421K24.1, PRTFDC1, TGDS, VRK3, AC109638.1, THUMPD3, PIERCE2, LRRC37A2, RPL7AP65, ALDOC, SURF4, RSPH14, SH3GL3, EIF4A2P3, AC023449.2,
EFCAB7, TAPBP, BMP8A, GJA1P1, DDX18P5, AMER1, RPL23AP67, IDNK, DCAF8, FBXO3, ERC2, DUXB, CNOT11, MANBA, OR10V3P, OMG, RP11-481K16.2, RP11-713H12.1, OR51A5P, STX5, ZNF814, GAS2L1, THUMPD3P1, CH17-262O2.2, NUDCD3,
RP11-571F15.3, CYCSP20, RP11-85G20.2, PA2G4P3, UBE2Q2P11, VEZF1, CTD-2060C23.1, RP11-47G11.2, TINF2, ARGFXP1, CNN3, BABAM1, NFE2L3P1, SLC25A43, RELCH, ADGRG6, SCARF1, NIFKP6, RP11-548H18.2, RP11-9J18.1, RP11-814E24.3, RAD17P1, RPL5P13, RP11-391J13.1, CLEC9A,
SYCE1, SLC25A33, RP11-613F22.7, SNX27, EVA1B, GS1-44D20.1, SH3BP4, WDCP, DDX52, TGFBR1, L3MBTL3, BCAN, ST3GAL1, TTC4, FAM8A1, AFG3L2P1, RP11-713H12.2, AC000081.2, MALRD1, HMGCL, ULK3, LIX1L, EGR4, RP11-757G14.3, IGHV3OR16-11,
SAT2, HGH1, EIF4G3, C9, RPL7L1P13, YY2, SGK2, ZNF207, B3GNT2, RP11-569A2.2, RP11-638I2.10, PDCD2L, SIRT3, RBM8B, NDUFB4P11, GTF2E1, PLGRKT, ZPLD1, FSHR, KLHL34, FAM217A, URGCP, TEKT1, DOCK1, VDAC2,
NIPAL3, NRIP3, MSL3, CCDC12, RP11-166B14.1, COL24A1, C1QTNF7, FAM168A, SMS, ST6GAL2, KLHL20, MEAF6, RP11-712C19.1, RP11-745A24.1, SCB-64M4.1, RP11-96O20.4, E2F3P1, KPNA3, RBBP4P2, HAUS1P2, RP3-415N12.1, FXYD6-FXYD2, RPS3AP30, PRPF38A, LSM3P3,
CRELD1, RP11-489M13.1, INTS12, ODAD2, SPRYD4, RP11-108F14.1, MRPL52, MGAT4D, UBE2L4, OSGIN1, SLITRK1, RP11-40C6.2, IQCB1, MTATP6P26, TPI1, MTND1P17, BMS1, RANBP17, CYP2E1, HLA-DRB5, ZKSCAN8P2, FREM1, ZSCAN23, DNAJB7, FAM133A,
RP11-1036F1.1, FOS, MTND2P40, MTND2P32, NUBP1, CINP, AMY1B, HIGD1AP2, MTCO1P52, KLRF2, MTND1P6, CHD1L, AMY1A, IL17RB, RPP21, NKTR, RP11-382B18.5, ZNF12, CAST, OGN, HAUS5, SH2B3, SPATA31C2, AC138472.4, MFSD1,
RPL17P40, TM2D2, SLC2A13, RP11-724O16.1, TCEAL2, AC008074.5, WDR35, NSFP1, STAM, ORC5, OTUD7A, CYCSP46, BTN2A2, RP11-626K17.5, THPO, RP11-38C17.1, FSD1L, CLIC6, RP11-142C4.5, IGLV5-52, FGFRL1, CLEC2A, FASTKD1, ZBTB2, CLGN,
ZZZ3, C19orf73, NFYAP1, PSEN1, RPL5P8, BOD1, ZFYVE1, CSPG4P5, OR2L5, RP11-440K22.1, DMBT1L1, TRPV6, GS1-124K5.7, RPL39P28, CLEC18A, POLR2C, RP3-461F17.2, WBP1LP8, GGNBP1, OR4A43P, RP11-351I24.3, CACNA1G, TCF24, BCRP4, ZNF138
